Disease: primary autosomal recessive microcephaly 19
Species: Xenopus tropicalis
Database: Alliance of Genome Resources disease annotations
Description: A primary autosomal recessive microcephaly that has material basis in homozygous or compound heterozygous mutation in the COPB2 gene on chromosome 3q23.
Identifier: DOID:0070281
Synonyms: MCPH19
Parent terms: is a autosomal recessive primary microcephaly
Evidence codes: IEA electronic annotation

Associated genes (1):
- copb2 (COPI coat complex subunit beta 2): implicated via orthology, IEA based on COPB2 (Hsa)
